# MP_MIDDLE_EAR_OSSICLE_HYPOPLASIA

Organism: Mus musculus
Source: MSigDB 2026.2.Mm, Mammalian Phenotype Ontology

decrease in the number of normal cells in normal arrangement in the middle ear ossicle, typically resulting in decreased size

Members (9):
- Nkx3-2 (NK3 homeobox 2)
- Hapln1 (hyaluronan and proteoglycan link protein 1)
- Tcof1 (treacle ribosome biogenesis factor 1)
- Foxc2 (forkhead box C2)
- Tshz1 (teashirt zinc finger family member 1)
- Tbx1 (T-box 1)
- Gbx2 (gastrulation brain homeobox 2)
- Fgfr1 (fibroblast growth factor receptor 1)
- Gas1 (growth arrest specific 1)

Exact source: MP:0030124
